developmental and epileptic encephalopathy 14
Homo sapiens, Rat Genome Database disease ontology annotations

A developmental and epileptic encephalopathy characterized by refractory focal seizures developing by 6 months of age and arrest of psychomotor development that has material basis in heterozygous mutation in the KCNT1 gene on chromosome 9q34.

Identifier: DOID:0080439
Synonyms: DEE14; early infantile epileptic encephalopathy 14; EIEE14; malignant migrating partial seizures of infancy; MMPSI
Parent terms: is a early infantile epileptic encephalopathy; is a autosomal dominant disease; is a developmental and epileptic encephalopathy
Evidence codes: IAGP association of genotype and phenotype; ISS sequence or structural similarity

Genes annotated directly (3):
- CELF2 (CUGBP Elav-like family member 2): IAGP from ClinVar PMID:25741868
- TMEM250 (transmembrane protein 250): IAGP from ClinVar PMID:28492532
- KCNT1 (potassium sodium-activated channel subfamily T member 1): IAGP from ClinVar; IAGP from OMIM; IAGP from ClinVar PMID:16199547; 14 more
